GO term: agglutination involved in conjugation with cellular fusion
Species: Saccharomyces cerevisiae S288C
Database: Gene Ontology annotations
Description: The aggregation or adhesion of compatible mating types via complementary cell-cell interactions during conjugation with cellular fusion of a unicellular organism. An example of this process is agglutination in Saccharomyces cerevisiae.
Identifier: GO:0000752
Synonyms: cell-cell adhesion during conjugation with cellular fusion; cell-cell adhesion during mating
Parent terms: is a biological process involved in intraspecies interaction between organisms; is a cell-cell adhesion in response to extracellular stimulus; part of conjugation with cellular fusion; part of response to pheromone triggering conjugation with cellular fusion
Aspect: biological process
Evidence codes: IDA direct assay; IEA electronic annotation; IMP mutant phenotype

Genes annotated directly (4):
- AGA1 (Aga1p): involved in, IDA PMID:11278672; IMP PMID:2072914; IMP PMID:7957044
- CCW12 (Ccw12p): involved in, IMP PMID:10322008
- SAG1 (Sag1p): involved in, IMP PMID:2673555; IMP PMID:2677666
- AGA2 (Aga2p): involved in, IDA PMID:11278672; IDA PMID:1756718; IEA

Complexes and other annotated entities (1):
- a-agglutinin: involved in, IDA PMID:11278672
